Gene set: Platelet Count measurement
Species: Homo sapiens
Database: Enrichr library DisGeNET
Set type: genes associated with a disease
Resource: https://www.disgenet.org

Genes (190):
ATXN2, MIR4435-2HG, BCL2, ARHGAP25, RAB11FIP3, CAPZA1, SPINT2, APOC3, MN1, HDAC7, RNPEPL1, DOCK8, ASAP1, TFR2, PTPN11, JMJD1C, GFI1B, JAK2, BTBD2, PRELID3B, PIEZO1, ZFPM1, CFAP251, PACSIN2, FAR2,
TSC22D4, NLRP3, C11orf65, LDLRAP1, PLEC, BCL2L1, BET1L, APOBR, TECPR2, IRF1, EHD3, LHFPL2, CABLES1, USP30, RCOR1, ACAD10, GYPA, TRIM58, KALRN, INSL6, ZBTB16, SIPA1, LUC7L, LINC01478, FLI1,
PRTFDC1, DENND2B, TYK2, BCAS3, PLCB1, LY75-CD302, LINC01221, AP1M2, TPM1, HLA-DOA, IQGAP2, STARD4-AS1, BAK1, MIR9-2HG, MIR3936HG, SMG6, ERG, PDE5A, MLXIPL, HSD17B6, SH2D2A, EWSR1, RNF145, HGFAC, PICALM,
AKAP10, BLTP3A, MFN2, HLA-B, TPM4, MEF2C, GCKR, SLFN14, HIC1, ZCCHC24, IGF2BP2, USP7, ITGA2B, SERPINA1, CAPN12, ZFPM2, TESK2, RBPMS, BUD13, MYLK2, MECOM, THPO, ACTN1-DT, TNPO1, ARPC2,
GP1BA, CPS1, BRF1, MEF2C-AS1, GCSAML, ITPK1, RPH3A, NAA25, PLOD1, FEN1, ARVCF, ARHGEF3, TMEM116, CASS4, TBPL2, MYO9B, SENCR, TUBB1, TBC1D22B, MAST4, RUNX1, SH2B3, CAPZA2, PDYN-AS1, THADA,
CD36, BAD, ST3GAL4, NRF1, EXOC3L4, ABO, SNHG30, EGF, TMCC2, CDKN2A, BRD3, ABCC4, GPC6, PAK2, GALNT2, HFE, TNFRSF13B, PNPLA3, NDFIP1, TERT, CBL, LINC01091, SNHG32, PAQR8, EHD4,
ETV7, VSTM4, GPR137, RCL1, DNAJC4, RHCE, NINJ2, GNA12, MARCHF7, FADS1, AP2B1, RASSF3, NDUFA13, TRABD, ACTN1, GGNBP1, BRAP, ZFP36L2, TAOK1, LY75, DDO, ZC3HC1, APOE, BAZ2A, ABCC5,
COPZ1, RAD51B, STON2, PDIA5, MAP1A, PSMD13, TMEM120B, TNFRSF1A, FHIP1A, GRTP1, MPHOSPH9, TPM3, DNM3, IGF1R, CARMIL1
